GO term: pyrroline-2-carboxylate reductase activity
Species: Canis lupus familiaris
Database: Gene Ontology annotations
Description: Catalysis of the reaction: L-proline + NAD(P)+ = 1-pyrroline-2-carboxylate + NAD(P)H + H+.
Identifier: GO:0050241
Parent terms: is a oxidoreductase activity, acting on the CH-NH group of donors, NAD or NADP as acceptor
Aspect: molecular function
Evidence codes: IEA electronic annotation

Genes annotated directly (1):
- CRYM (crystallin mu): enables, IEA
